Organism: Caenorhabditis elegans
Source: WormEnrichr library GO Cellular Component AutoRIF Predicted zscore
Set type: genes predicted for the term from their co-expression with genes already linked to it

Genes (200):
tbc-2, mex-6, ect-2, meg-4, T13F2.6, tpxl-1, nos-1, rnp-8, ulp-2, K12D12.5, rga-3, rsa-2, pph-4.2, orc-4, W05F2.6, fem-3, pig-1, prom-1, Y14H12B.2, rad-51, W06B4.1, sel-5, fsn-1, wdr-5.3, snpc-4,
K09E3.7, F30F8.1, scc-1, spn-4, inx-22, smgl-2, syp-5, hira-1, hcp-2, ani-1, R119.1, F23D12.2, kin-4, D2030.8, sup-17, hsr-9, mcm-2, orc-1, pie-1, mex-1, F33G12.3, picc-1, cyk-4, zif-1, puf-6,
xpf-1, spd-2, mei-1, R05H10.3, drsh-1, snpc-1.2, mex-5, ccep-97, rcor-1, dscc-1, nyn-2, C16C8.12, smc-6, isw-1, Y43E12A.3, R06C7.2, pqn-51, glp-1, spat-1, cpb-3, dcap-2, tbp-1, C50F2.2, sep-1, ztf-8,
brf-1, bath-2, mcm-10, gei-6, rict-1, T07F8.4, exo-1, pqn-59, D1044.6, F48A11.4, pid-5, npp-8, lotr-1, sun-1, hil-4, hrpk-2, deps-1, ifet-1, gls-1, cfp-1, Y18D10A.11, parp-1, act-2, puf-7, rad-54.L,
C50B6.3, gex-5, pash-1, alg-5, wee-1.3, inx-14, ctf-4, gon-14, ari-1.4, nop-1, F26G5.1, F19B10.5, mre-11, nemp-1, npp-16, F54D5.9, dsb-2, wago-1, W03C9.2, npp-10, sgo-1, hil-5, ergo-1, daf-18, mes-4,
trcs-2, Y66D12A.16, T24D1.2, gon-4, gldr-2, dvc-1, cdt-2, lag-1, ulp-1, lem-4, F46B6.5, C28A5.1, daz-1, hda-6, C08F8.3, T05F1.2, dnsn-1, mip-2, F07H5.10, ZC53.1, ntl-2.2, ani-3, ZK616.5, H04D03.2, sqv-5,
Y37E11AL.3, ints-2, rmh-1, nse-1, klp-19, mbtr-1, set-24, pold-1, ZC317.7, athp-2, sumv-1, ced-2, Y50D4C.6, otub-4, hcp-4, madf-6, samp-1, gla-3, dna-2, zipt-7.1, pos-1, C50E3.5, nefr-1, zen-4, plk-2,
lex-1, tim-1, T20F5.6, hcp-1, tdpt-1, meg-2, hpo-40, aap-1, icp-1, tag-266, set-14, plk-1, memi-1, xnd-1, cdc-25.1, dog-1, cpg-4, lin-54, ztf-1, hmg-20, R07B7.2, gld-3, T12C9.7, F45F2.10, oops-1

Gene list: nucleus (GO:0005634)
